Organism: Caenorhabditis elegans
Source: WormEnrichr library GO Biological Process 2018
Set type: genes annotated to a Gene Ontology biological process

Genes (15):
lin-39 sop-2 lat-1 nob-1 sor-3 mab-5 egl-5 ubc-9 ceh-20 pry-1 lin-22 vab-3 cwn-2 uba-2 pal-1

Gene list: anterior/posterior pattern specification (GO:0009952)
